Organism: Gallus gallus
Source: Gene Ontology annotations
Aspect: molecular function
Evidence codes: IBA biological aspect of ancestor; IEA electronic annotation

Genes annotated directly (1):
- A0A3Q3AMM4: enables, IEA; IBA

GO term: peptide deformylase activity
Catalysis of the reaction: formyl-L-methionyl peptide + H2O = formate + methionyl peptide.
Identifier: GO:0042586
Parent terms: is a hydrolase activity, acting on carbon-nitrogen (but not peptide) bonds, in linear amides
